Organism: Bos taurus
Source: Gene Ontology annotations
Aspect: molecular function
Evidence codes: IEA electronic annotation; ISS sequence or structural similarity

Genes annotated directly (2):
- MINDY2 (MINDY lysine 48 deubiquitinase 2): enables, IEA; ISS
- UBXN1 (UBX domain protein 1): enables, ISS; IEA

GO term: K6-linked polyubiquitin modification-dependent protein binding
Binding to a protein upon poly-ubiquitination formed by linkages between lysine residues at position 6 in the target protein.
Identifier: GO:0071796
Parent terms: is a polyubiquitin modification-dependent protein binding
